# HEMATOLOGIC CANCER

Organism: Homo sapiens
Source: Enrichr library Jensen DISEASES Curated 2025
Set type: genes associated with a disease
Resource: http://diseases.jensenlab.org/

Genes (49):
- AARS1 (alanyl-tRNA synthetase 1)
- NRAS (NRAS proto-oncogene, GTPase)
- ACTG1 (actin gamma 1)
- MAF (MAF bZIP transcription factor)
- ORAI1 (ORAI calcium release-activated calcium modulator 1)
- BCR (BCR activator of RhoGEF and GTPase)
- ABCA3 (ATP binding cassette subfamily A member 3)
- KRT14 (keratin 14)
- RUNX1 (RUNX family transcription factor 1)
- CXCR4 (C-X-C motif chemokine receptor 4)
- STIM1 (stromal interaction molecule 1)
- ZBTB16 (zinc finger and BTB domain containing 16)
- RARA (retinoic acid receptor alpha)
- MPL (MPL proto-oncogene, thrombopoietin receptor)
- KRT5 (keratin 5)
- CALR (calreticulin)
- IRF4 (interferon regulatory factor 4)
- THPO (thrombopoietin)
- FLT3 (fms related receptor tyrosine kinase 3)
- FGFR3 (fibroblast growth factor receptor 3)
- SAA1 (serum amyloid A1)
- NUMA1 (nuclear mitotic apparatus protein 1)
- PML (PML nuclear body scaffold)
- IDH1 (isocitrate dehydrogenase (NADP(+)) 1)
- PWWP3A (PWWP domain containing 3A, DNA repair factor)
- ABCB7 (ATP binding cassette subfamily B member 7)
- STAT5B (signal transducer and activator of transcription 5B)
- CCND1 (cyclin D1)
- KIT (KIT proto-oncogene, receptor tyrosine kinase)
- MYD88 (MYD88 innate immune signal transduction adaptor)
- SAA2 (serum amyloid A2)
- TET2 (tet methylcytosine dioxygenase 2)
- AANAT (aralkylamine N-acetyltransferase)
- JAK2 (Janus kinase 2)
- IDH2 (isocitrate dehydrogenase (NADP(+)) 2)
- NPM1 (nucleophosmin 1)
- FCRL4 (Fc receptor like 4)
- LIG4 (DNA ligase 4)
- BRAF (B-Raf proto-oncogene, serine/threonine kinase)
- MYH11 (myosin heavy chain 11)
- ABL1 (ABL proto-oncogene 1, non-receptor tyrosine kinase)
- CBFB (core-binding factor subunit beta)
- RUNX1T1 (RUNX1 partner transcriptional co-repressor 1)
- AAMP (angio associated migratory cell protein)
- PDGFRA (platelet derived growth factor receptor alpha)
- KRAS (KRas proto-oncogene, GTPase)
- ACTB (actin beta)
- KRT1 (keratin 1)
- FIP1L1 (factor interacting with PAPOLA and CPSF1)
